Organism: Bos taurus
Source: Gene Ontology annotations
Aspect: cellular component
Evidence codes: IBA biological aspect of ancestor; IEA electronic annotation

Genes annotated directly (5):
- JAK2 (Janus kinase 2): is active in, IEA
- JAK3 (Janus kinase 3): is active in, IEA
- PLEKHA4 (pleckstrin homology domain containing A4): is active in, IBA | located in, IEA
- TGM3 (transglutaminase 3): located in, IEA
- TIRAP (TIR domain containing adaptor protein): is active in, IEA

Further genes annotated to more specific terms (34):
GNAO1, GNG8, GNA12, GNAI1, GNAS, GNG14, GNG10, GNB1, A0A3Q1N9C3, GNB3, GNG3, GNB2, LOC104968964, GNA13, GNAT3, GNAI2, GNG12, GNG11, GNG5, GNAQ, GNG13, GNG2, GNAL, GNG7, GNA15,
GNB4, GNA14, GPR88, GNGT1, GNG4, GNGT2, GNAT2, GNA11, GNAT1

GO term: extrinsic component of cytoplasmic side of plasma membrane
The component of a plasma membrane consisting of gene products and protein complexes that are loosely bound to its cytoplasmic surface, but not integrated into the hydrophobic region.
Identifier: GO:0031234
Synonyms: extrinsic to internal leaflet of plasma membrane; extrinsic to internal side of plasma membrane
Parent terms: is a extrinsic component of plasma membrane; part of cytoplasmic side of plasma membrane
Child terms with annotated genes: heterotrimeric G-protein complex (34)
